Organism: Homo sapiens
Source: Alliance of Genome Resources disease annotations
Evidence codes: IEA electronic annotation

Associated genes (2):
- CCR5 (C-C motif chemokine receptor 5): implicated via orthology, IEA based on Ccr5 (Rno)
- IL17A (interleukin 17A): marker via orthology, IEA based on Il17a (Rno)

Disease: plague
A primary bacterial infectious disease that results in infection, located in lymph node, located in vasculature or located in lungs, has material basis in Yersinia pestis, which is transmitted by oriental rat flea (Xenopsylla cheopis) infected by feeding on rodents and other mammals, transmitted by air, transmitted by direct contact or transmitted by ingestion of contaminated undercooked food.
Identifier: DOID:3482
Synonyms: Black Plague; black plagues; Meningeal Plague; Meningeal Plagues; Pulmonic Plague; pulmonic plagues
Parent terms: is a primary bacterial infectious disease; is a Yersinia Infections
